Organism: Xenopus tropicalis
Source: Alliance of Genome Resources disease annotations
Evidence codes: IEA electronic annotation

Associated genes (1):
- ncf1 (neutrophil cytosolic factor 1): implicated via orthology, IEA based on NCF1 (Hsa), Ncf1 (Mmu)

Disease: autosomal recessive chronic granulomatous disease 1
A chronic granulomatous disease characterized by autosomal recessive inheritance that has material basis in mutation in the NCF1 gene on chromosome 7q11.23.
Identifier: DOID:0070192
Synonyms: autosomal recessive chronic granulomatous disease cytochrome b-positive type I; CDG1; CGD1; CGD, autosomal recessive cytochrome B-positive, type I; chronic granulomatous disease due to deficiency of NCF-1; chronic granulomatous disease due to NCF1 deficiency
Parent terms: is a autosomal recessive disease; is a chronic granulomatous disease
